Spilotes sulphureus: curated Gene Ontology annotations
Source: UniProt-GOA
Evidence codes: EXP inferred from experiment

extracellular region (cellular component, GO:0005576)
- A0A346CIB0 (Sulmotoxin 2): located in, EXP PMID:30068680
- A0A346CIB3 (Sulditoxin subunit B): located in, EXP PMID:30068680
- A0A346CIA0 (Sulditoxin subunit A): located in, EXP PMID:30068680
- A0A346CIB2 (Sulmotoxin 1): located in, EXP PMID:30068680
